GO term: glycerophosphocholine phosphodiesterase activity
Species: Macaca mulatta
Database: Gene Ontology annotations
Description: Catalysis of the reaction: H2O + L-1-glycero-3-phosphocholine = glycerol-3-phosphate + choline.
Identifier: GO:0047389
Parent terms: is a phosphoric diester hydrolase activity
Aspect: molecular function
Evidence codes: IBA biological aspect of ancestor; IEA electronic annotation

Genes annotated directly (2):
- GDPD5 (glycerophosphodiester phosphodiesterase domain containing 5): enables, IEA
- GPCPD1 (glycerophosphocholine phosphodiesterase 1): enables, IEA; IBA
